# OGDH

Organism: Homo sapiens
Source: Harmonizome dataset Pathway Commons Protein-Protein Interactions
Set type: interacting protein
Association: protein-protein associations from low-throughput or high-throughput protein-protein interaction data
Measurement: association by data aggregation

oxoglutarate (alpha-ketoglutarate) dehydrogenase (lipoamide). This gene encodes one subunit of the 2-oxoglutarate dehydrogenase complex. This complex catalyzes the overall conversion of 2-oxoglutarate (alpha-ketoglutarate) to succinyl-CoA and CO(2) during the Krebs cycle. The protein is located in the mitochondrial matrix and uses thiamine pyrophosphate as a cofactor. A congenital deficiency in 2-oxoglutarate dehydrogenase activity is believed to lead to hypotonia, metabolic acidosis, and hyperlactatemia. Alternative splicing results in multiple transcript variants encoding distinct isoforms.[provided by RefSeq, Sep 2009] (NCBI Entrez Gene Database, 4967)

Genes (475):
ISG15, UBA1, UBA7, GNAT3, RPA1, DPYSL2, LCP1, DNM3, CAPZA1, HNRNPM, ACTG1, ATP6V1A, RPL22, DDB2, PSMC3, MSH3, RPL23, PABPC1, RPS4X, CIRBP, PSMD12, CAT, RPS9, MRPL16, RPS8,
MARS1, SEC63, H4C6, RPL19, SERPINB8, CYLD, RPLP0, ABCD1, PLIN3, KHSRP, ATP2B2, ATP1A1, DNM1, EIF3H, PSMD3, HSP90AA2P, IDH1, KIF5A, TCAF1, OPLAH, CUL4A, RPS14, SART3, H1-10, DHODH,
HSPA8, PDHB, ZWILCH, PRMT1, HADHA, XRCC5, SRP14, CHI3L1, PSMD6, GARS1, DYNC1I2, PPP1CC, TARS1, ACTN1, PSMC6, PHGDH, UBE3C, COPB2, CCT3, ACTG2, SH3BP1, NOMO1, APEH, DHCR24, TPP1,
HSP90AA1, LLGL2, XPOT, DHX9, IPO8, ATXN2, MEIS1, TIMM50, AHCY, MYO1E, CSTF3, ELMO2, MRPL15, HSP90AB4P, RPL24, NEDD8, ERGIC3, ALYREF, OLA1, XRCC6, CAPN2, PFKP, ATP6V1B2, PSMD1, DDX5,
DHCR7, PDHA1, SMC3, RNH1, HSP90AB1, ATP1A3, PRMT5, PSMD14, FAR1, SUMO2, PLS3, CNOT11, KPNB1, LPCAT2, UBC, EIF3D, USP13, STAT3, GNA13, SLC3A2, ATP2B1, DNAJA1, DNAJA2, RPL23A, XRCC4,
CKAP4, ACTN2, TNPO2, COLGALT1, PLAA, RRM1, HADHB, GALK1, PABPC3, FGFBP1, DNM2, SFXN3, TMPO, ADK, SLC25A13, NRDC, LRRC8C, EIF4G3, GNAI2, IPO9, NUCLEOLIN, PML, TUBB1, NCOR2, RPL35,
SDHA, PTK2B, PSMD7, IMPDH2, CCT8, ZMPSTE24, GFPT2, ACTN4, IARS1, ALDH1L2, ENO1, HSP90AA4P, TUBB3, BABAM2, H2BC21, RPS17, MYO1F, SRP9, QARS, TUBAL3, CAMK2D, SYNCRIP, SSBP1, USP15, RPS26,
DHX15, KIF5B, HSPA9, BEND3, CCT5, IDH2, RPS23, PPP1CA, DCTN2, ILKAP, ALAD, DLAT, ERLIN2, ZNF106, CPT1A, DIABLO, VPS35, RBM4, PPA2, MDM2, FASN, HSP90B1, PABPC4, SCFD1, TUBB8,
AFG3L2, PLSCR1, PCBP2, RPL31, OGDHL, RPS10, KIF5C, SMC1A, MRPL41, RPS29, CORO7, SLC7A5, PRKDC, FDFT1, ATAD1, PRKACA, CANX, ATP5F1B, PPP2R2A, HARS1, DLST, DDX28, AGPAT5, AP3B1, KCTD10,
RNPEP, DNM1L, XPO1, COPA, ESYT1, EFTUD2, AARS1, UBA52, IKBKG, MCM4, LARS1, DARS1, HSP90AB2P, TRAP1, NPLOC4, CYRIB, HEATR3, SCYL1, COPB1, CARD9, SUB1, PCBP1, PLS1, CPSF7, M6PR,
MYH9, CAP1, ACLY, DYNC1LI2, MCM2, SCCPDH, PSMD2, CYFIP2, FKBP8, PFKL, SQOR, ARHGEF7, PSMD13, UBL4A, MSH2, ATP2A1, RPL38, AIMP1, SMARCB1, NCKAP1L, MCAT, ESYT2, SUN2, CLTC, SLC1A5,
DLD, RPS6KA3, HELZ, PPIA, LPCAT1, PDIA6, PPP2CB, ATAD3C, STXBP2, NIBAN1, SERPINH1, RPS2, KCTD3, CYRIA, RLF, PLOD1, ARID1B, CLGN, GRK3, GFPT1, CYFIP1, CCT2, RPS15A, PPT1, DOCK8,
SURF4, RPL21, IMMT, CPSF6, RPS6KA1, UFD1, COPE, MTA2, RPS18, RBM33, EXOC5, GNAO1, CCT7, NSF, RPS11, CCT6A, XPO4, ACOT8, PSMC5, ATXN2L, CARS1, ACTN3, ATP6V1H, PBXIP1, NCAPG,
RPS6KA2, RANGAP1, DNAJC9, CAND1, ITGB2, WDR77, WASHC5, LRPPRC, MOGS, COPG2, VDAC2, GNAL, RBBP4, CACYBP, GFAP, ATP4A, PPP1CB, EIF4G1, BAG6, TECR, SUMO3, XPO7, DDOST, CTPS2, SEC23B,
EEF1D, PARP1, PRKAG1, BUB3, TUFM, ATL3, EEF2, PSMC4, HNRNPR, MGME1, EIF3F, HNRNPAB, SCFD2, IPO7, POLD1, GNAS, IKBIP, MRPL13, TRIP13, NCSTN, CTPS1, TSLIG3A, HAT1, ATP2A3, ATP2A2,
BZW2, NONO, RARS1, LMAN2, PRR4, TFAM, VARS1, SART1, RPL17, RPL32, SCAMP3, ATP2B4, CLK3, ATG7, H1-5, NDUFS1, HNRNPH1, CSDE1, SF3A1, RPS24, ALDH2, LANCL1, PSMD11, GNA12, TSR1,
ASCC3, MRPS2, TPI1, GART, SUMO1, OTULINL, RPS25, CNOT3, EIF4A2, DDB1, RPS3, NUFIP2, RPL36A, RPL27A, RPS6, HNRNPD, COPG1, KCTD12, FAF2, TUBB4A, ATP1A4, CDC37, STOM, LRPAP1, RPS28,
PDHX, ARHGEF2, RPS13, CSE1L, MRPL38, EEF1G, SRPRA, CNOT10, PRKCD, EIF3B, ERLIN1, ATXN10, CHD8, KTN1, IPO5, PAICS, HSPA1B, KLC1, KARS1, PDCD6IP, TRIM28, AP2B1, GMPS, SLC25A24, ATP1A2,
TNPO1, VCP, AP1B1, MAPK1, HSPD1, ATP2B3, RPS3A, ALDH18A1, GRK2, RBM14, ATAD3A, SLC25A12, IKBKB, MCM6, ALPP, UQCRC2, RPS7, EIF4A1, CUL4B, PRKACB, NEK9, DHX30, ARHGAP4, ITCH, GNAI3

Link: http://www.ncbi.nlm.nih.gov/gene/4967
